Organism: Danio rerio
Source: FishEnrichr library Anatomy GeneRIF
Set type: genes linked to the term through PubMed papers that mention both

Genes (10):
bcl2l1, fgf8a, gcm2, hand2, hhex, jag1a, nkx2.4b, nos2b, pax2a, wwtr1

Gene set: thyroid primordium
